Gene list: PMC3470785-NIHMS377161-supplement-14.pdf-144-PBX2 PBX2
Species: Homo sapiens
Database: Enrichr library Rummagene transcription factors
Study: PMC3470785
Set type: gene sets mined from supplementary tables of open-access papers
Resource: https://rummagene.com/

Genes (34):
ACTN1, AKAP7, AR, CD84, CNGB1, CNTN1, COL3A1, CSH1, CSH2, CSHL1, CSRP2, DOK1, EDA, GALR2, GH1, GH2, HLA-DOA, HTRA2, JAK3, KDM5B, KITLG, LILRA1, LILRA2, LILRA3, LILRA4,
LILRA6, LILRB1, LILRB2, LILRB5, MYO7A, PAX4, SF3B1, SLC9A2, UTY
